Set: PCNA-p21 complex
Species: Homo sapiens
Database: Enrichr library Jensen COMPARTMENTS
Set type: proteins located in a subcellular compartment
Resource: http://compartments.jensenlab.org/

Genes (10):
CREBBP FKBP5 PHLPP1 P2RX7 EP300 CDKN1A PTEN FKBP4 PTPA PLEK
